Organism: Homo sapiens
Source: Harmonizome dataset COSMIC Cell Line Gene Mutation Profiles
Set type: cell line
Association: gene-cell line associations by mutation of gene in cell line
Measurement: gene mutation by data aggregation

Genes (345):
ABCB1, ABCC1, ACP5, ADGRF4, ADPRHL1, ADRB1, ALDH3B2, ALS2, AMY2B, ANKMY2, ANKRD27, ANKRD36C, ANXA10, APOBEC3B, AQP7, ARFGEF1, ARHGAP5, ARID1B, ARMC2, ASCC3, ASH1L, ASPM, ATG16L1, ATP6V0A4, BAG5,
BAHCC1, BCHE, BCOR, BIRC6, BRD10, BRDT, BTBD9, C6, CACNA2D1, CACNB1, CACNG4, CAD, CADPS, CALB2, CALR3, CAMK2D, CBFA2T2, CC2D1A, CCDC146, CCDC80, CCNJL, CD1B, CDK10, CEP350, CEP76,
CEP89, CES5A, CFAP70, CHD1L, CHD7, CHIA, CHRNA6, CKAP5, CLEC1A, CLPTM1, CMYA5, COL13A1, COL21A1, CORO7, COX6A2, CREG2, CRIPAK, CRISP1, CSMD1, CSMD2, CSNK1G1, CTAGE1, CTDSPL2, CUL9, CYB561D1,
CYP26B1, CYP4B1, DELE1, DLC1, DMBT1, DMTF1, DNAH5, DOCK10, DOCK2, DOCK9, DSPP, DVL3, DYNC1I1, DYSF, ECT2L, EFR3A, EIF3M, ELAPOR1, EPHA3, ERBB4, EXT1, EYA2, EYS, FAM169A, FAM186B,
FARP2, FBXL4, FCRL3, FILIP1, FLNA, FOXO1, FTCD, GABRR1, GFI1B, GH2, GLI2, GLT1D1, GNB1L, GNB4, GNPTAB, GP6, GPRIN2, GSTT1, GZMH, HAPLN3, HIPK4, HJURP, HLA-A, HOOK2, HPS6,
HSD17B13, HUNK, ICAM3, IFNL1, IFT81, IKZF1, INSL5, INTS8, IQCN, ITGAX, ITGB3, KCNC3, KCNH1, KCNU1, KDM4B, KIAA1755, KIF21A, KLHL27, KLK7, KMT2D, KMT5B, KPTN, KRT35, KRT7, LCK,
LEPR, LETM1, LMAN2L, LPP, LRRCC1, LRRFIP1, LYST, LZTS1, MAN1C1, MAN2B1, MCM5, MCM9, MCPH1, MED23, MED26, MFAP4, MGAM, MIOX, MLH1, MMACHC, MNDA, MRPL38, MS4A5, MTMR8, MUC12,
MUC16, MUC4, MYOM3, MYT1, N4BP2L1, NCAPD3, NDST1, NEB, NEU2, NFU1, NISCH, NKIRAS1, NLRX1, NOTCH2NLA, NPY5R, NRXN3, NSD3, NTAN1, NTRK1, NTRK2, NUDT6, OBSCN, ODF2, OGDH, OGN,
OR4A16, OR4N2, OR5H6, PACS2, PAPOLG, PAPSS1, PCDH1, PCDH15, PCDHGA8, PCNT, PCNX3, PCSK9, PDPR, PELI2, PENK, PEX19, PEX6, PF4, PIAS4, PIEZO2, PIK3CG, PITPNM2, PITRM1, PKD1, PKD1L1,
PKMYT1, PLEKHD1, PLEKHN1, PMM1, POLR3E, POR, POSTN, PPIP5K2, PRDM6, PRDM9, PREB, PRG4, PRKN, PRSS21, PTPN11, PTPRS, QTGAL, RB1CC1, RBPJ, REL, RHBDD1, RIMBP3, RNF17, RP1L1, RPIA,
RRP8, RTL9, RYR2, SAMD4B, SAR1B, SCNN1B, SDAD1, SDCBP2, SEMA5B, SETX, SGSM1, SH2D2A, SH2D3C, SHC1, SIDT2, SIN3A, SLC11A2, SLC13A1, SLC13A2, SLC24A5, SLC25A46, SLC30A3, SLC35F2, SLC5A5, SLC6A1,
SLC6A6, SLC75A1, SLC7A8, SLFN12L, SLFN13, SLX4, SMARCA4, SORBS3, SPAM1, SPTA1, SPTBN5, SQLE, SRSF5, ST6GAL1, SUSD4, SYT15, SYT3, TAFA3, TARS3, TAS1R3, TBC1D2, TESMIN, TET3, TGM6, TLR10,
TM2D1, TMEM215, TMPRSS4, TMPRSS7, TNFSF10, TNXB, TOP2B, TOR1AIP1, TP53, TPR, TPRN, TRANK1, TRAPPC3, TRIM5, TRIM73, TSLIG3B, TSPYL6, TTN, TXNRD1, UNC93A, USF2, USP49, VCAM1, VILL, VSIG4,
VWA5B1, VWDE, WDR11, WDR76, WWOX, YAP1, YJEFN3, YJU2, ZBED4, ZBTB43, ZDHHC17, ZMYM6, ZNF223, ZNF292, ZNF44, ZNF529, ZNF764, ZNF862, ZNF91, ZNF99

Gene set: JURL-MK1
cell line derived from haematopoietic and lymphoid tissue (Cancer Cell Line Encyclopedia)
